# PBX2

Organism: Homo sapiens
Source: Harmonizome dataset Pathway Commons Protein-Protein Interactions
Set type: interacting protein
Association: protein-protein associations from low-throughput or high-throughput protein-protein interaction data
Measurement: association by data aggregation

pre-B-cell leukemia homeobox 2. This gene encodes a ubiquitously expressed member of the TALE/PBX homeobox family. It was identified by its similarity to a homeobox gene which is involved in t(1;19) translocation in acute pre-B-cell leukemias. This protein is a transcriptional activator which binds to the TLX1 promoter. The gene is located within the major histocompatibility complex (MHC) on chromosome 6. [provided by RefSeq, Jul 2008] (NCBI Entrez Gene Database, 5089)

Genes (27):
- BAIAP2 (BAR/IMD domain containing adaptor protein 2)
- BLOC1S1 (biogenesis of lysosomal organelles complex 1 subunit 1)
- CCDC88B (coiled-coil and HOOK domain protein 88B)
- CENPBD1P (CENPB DNA-binding domain containing 1, pseudogene)
- COPS6 (COP9 signalosome subunit 6)
- DCTN3 (dynactin subunit 3)
- ELAVL1 (ELAV like RNA binding protein 1)
- ELP1 (elongator acetyltransferase complex subunit 1)
- HOXA10 (homeobox A10)
- HOXA9 (homeobox A9)
- HOXB1 (homeobox B1)
- HOXB8 (homeobox B8)
- MCRS1 (microspherule protein 1)
- MEIS1 (Meis homeobox 1)
- MEIS2 (Meis homeobox 2)
- MLKL (mixed lineage kinase domain like pseudokinase)
- MTREX (Mtr4 exosome RNA helicase)
- NUP62 (nucleoporin 62)
- PBX1 (PBX homeobox 1)
- PKNOX1 (PBX/knotted 1 homeobox 1)
- RPL4 (ribosomal protein L4)
- RPS6KC1 (ribosomal protein S6 kinase C1)
- SMYD3 (SET and MYND domain containing 3)
- SOX2 (SRY-box transcription factor 2)
- TLX1 (T cell leukemia homeobox 1)
- UBE2E1 (ubiquitin conjugating enzyme E2 E1)
- ZDHHC7 (zDHHC palmitoyltransferase 7)

Link: http://www.ncbi.nlm.nih.gov/gene/5089
